# Sanfilippo syndrome type C

Organism: Homo sapiens
Source: Orphanet rare diseases and associated genes

Associated genes (1):
- HGSNAT (heparan-alpha-glucosaminide N-acetyltransferase): disease-causing germline mutation(s) (loss of function), PMID:17033958

Identifier: ORPHA:79271
Parent terms: is a Mucopolysaccharidosis type 3
